microRNA set: Ankrd46
Species: Mus musculus
Database: miEAA, miRTarBase mature

microRNAs (4):
mmu-miR-136-5p mmu-miR-324-3p mmu-miR-340-5p mmu-miR-451a
